GO term: negative regulation of DNA-templated DNA replication
Species: Canis lupus familiaris
Database: Gene Ontology annotations
Description: Any process that stops, prevents, or reduces the frequency, rate or extent of DNA-dependent DNA replication.
Identifier: GO:2000104
Synonyms: negative regulation of DNA-dependent DNA replication
Parent terms: is a negative regulation of DNA replication; is a regulation of DNA-templated DNA replication
Regulates: negatively regulates DNA-templated DNA replication
Child terms with annotated genes: negative regulation of DNA-templated DNA replication initiation (1); negative regulation of DNA endoreduplication (1); replication fork arrest (2); negative regulation of mitochondrial DNA replication (1); negative regulation of DNA strand resection involved in replication fork processing (1); negative regulation of nuclear cell cycle DNA replication (1)
Aspect: biological process
Evidence codes: IEA electronic annotation

Genes annotated directly (1):
- GMNN (geminin DNA replication inhibitor): involved in, IEA

Further genes annotated to more specific terms (5):
- DYNLL1 (dynein light chain LC8-type 1)
- FBXO5 (F-box protein 5)
- LIG3 (DNA ligase 3)
- TIMELESS (timeless circadian regulator)
- TIPIN (TIMELESS interacting protein)
